PMC8931935-JCB 202104022 DataS2.xlsx-Venn Up-Up correlation-Common To Our Bioset And Atrophy But Not In Others
Homo sapiens, Enrichr library Rummagene signatures

Study: PMC8931935
Set type: gene sets mined from supplementary tables of open-access papers
Resource: https://rummagene.com/

Labelled up (87):
- ABCD3 (ATP binding cassette subfamily D member 3)
- ABCG4 (ATP binding cassette subfamily G member 4)
- ADHFE1 (alcohol dehydrogenase iron containing 1)
- AGO4 (argonaute RISC component 4)
- AKAP8 (A-kinase anchoring protein 8)
- AKIP1 (A-kinase interacting protein 1)
- ALDH5A1 (aldehyde dehydrogenase 5 family member A1)
- AOAH (acyloxyacyl hydrolase)
- ASB15 (ankyrin repeat and SOCS box containing 15)
- ATP2B3 (ATPase plasma membrane Ca2+ transporting 3)
- AXIN2 (axin 2)
- C1QBP (complement C1q binding protein)
- CATSPER2 (cation channel sperm associated 2)
- CCDC62 (coiled-coil domain containing 62)
- CD300LD (CD300 molecule like family member d)
- CEP135 (centrosomal protein 135)
- CNTFR (ciliary neurotrophic factor receptor)
- COQ9 (coenzyme Q9)
- CSTF2T (cleavage stimulation factor subunit 2 tau variant)
- DAP3 (death associated protein 3)
- DBNL (drebrin like)
- DUS1L (dihydrouridine synthase 1 like)
- DUSP26 (dual specificity phosphatase 26)
- EIF2B1 (eukaryotic translation initiation factor 2B subunit alpha)
- ELMO3 (engulfment and cell motility 3)
- EVC2 (EvC ciliary complex subunit 2)
- FAHD1 (FAH domain containing oxaloacetate decarboxylase 1)
- FAM193B (family with sequence similarity 193 member B)
- FBH1 (F-box DNA helicase 1)
- FBXO21 (F-box protein 21)
- FEZF1 (FEZ family zinc finger 1)
- FYCO1 (FYVE and coiled-coil domain autophagy adaptor 1)
- GALNT5 (polypeptide N-acetylgalactosaminyltransferase 5)
- GAST (gastrin)
- GNA13 (G protein subunit alpha 13)
- H1-4 (H1.4 linker histone, cluster member)
- HAGHL (hydroxyacylglutathione hydrolase like)
- HEMK1 (HemK methyltransferase 1, mitochondrial release factors N(5)-glutamine)
- HEXIM2 (HEXIM P-TEFb complex subunit 2)
- HSD17B4 (hydroxysteroid 17-beta dehydrogenase 4)
- HYAL1 (hyaluronidase 1)
- IRGM (immunity related GTPase M)
- JADE2 (jade family PHD finger 2)
- KIFC1 (kinesin family member C1)
- L3MBTL3 (L3MBTL histone methyl-lysine binding protein 3)
- LRRK1 (leucine rich repeat kinase 1)
- MASP2 (MBL associated serine protease 2)
- MLC1 (modulator of VRAC current 1)
- MRM3 (mitochondrial rRNA methyltransferase 3)
- MRPL30 (mitochondrial ribosomal protein L30)
- MSI2 (musashi RNA binding protein 2)
- NCKAP5 (NCK associated protein 5)
- NDUFS3 (NADH:ubiquinone oxidoreductase core subunit S3)
- NHERF4 (NHERF family PDZ scaffold protein 4)
- NTMT2 (N-terminal Xaa-Pro-Lys N-methyltransferase 2)
- OGFOD1 (2-oxoglutarate and iron dependent oxygenase domain containing 1)
- OTUB2 (OTU deubiquitinase, ubiquitin aldehyde binding 2)
- PCBD1 (pterin-4 alpha-carbinolamine dehydratase 1)
- PEBP4 (phosphatidylethanolamine binding protein 4)
- PEX16 (peroxisomal biogenesis factor 16)
- PLCL1 (phospholipase C like 1 (inactive))
- POLDIP2 (DNA polymerase delta interacting protein 2)
- PPP1R1A (protein phosphatase 1 regulatory inhibitor subunit 1A)
- PRDM10 (PR/SET domain 10)
- PTCD1 (pentatricopeptide repeat domain 1)
- RABEPK (Rab9 effector protein with kelch motifs)
- RESP18 (regulated endocrine specific protein 18)
- RNF114 (ring finger protein 114)
- RPAP1 (RNA polymerase II associated protein 1)
- S100G (S100 calcium binding protein G)
- SDHA (succinate dehydrogenase complex flavoprotein subunit A)
- SLC1A2 (solute carrier family 1 member 2)
- SNAPC4 (small nuclear RNA activating complex polypeptide 4)
- STRN (striatin)
- SYAP1 (synapse associated protein 1)
- TENT5C (terminal nucleotidyltransferase 5C)
- TIMM44 (translocase of inner mitochondrial membrane 44)
- TLCD3B (TLC domain containing 3B)
- TUBG2 (tubulin gamma 2)
- UBQLNL (ubiquilin like)
- USP20 (ubiquitin specific peptidase 20)
- UTP14A (UTP14A small subunit processome component)
- UTP14C (UTP14C small subunit processome component)
- VPS26C (VPS26 endosomal protein sorting factor C)
- ZRANB2 (zinc finger RANBP2-type containing 2)
- ZRSR2 (zinc finger CCCH-type, RNA binding motif and serine/arginine rich 2)
- ZRSR2P1 (ZRSR2 pseudogene 1)
